# BRE1 E3 ubiquitin ligase complex

Organism: Mus musculus
Source: Gene Ontology annotations
Aspect: cellular component
Evidence codes: IEA electronic annotation; ISO sequence orthology

A homodimeric protein complex composed of the E3 ubiquitin-protein ligase BRE1. Plays a role in regulating association of RNA polymerase II with active genes.

Genes annotated directly (2):
- Rnf20 (ring finger protein 20): part of, IEA; ISO
- Rnf40 (ring finger protein 40): part of, IEA; ISO

Identifier: GO:1990352
Synonyms: BRE1 E3 ubiquitin-protein ligase complex; BRE1 oligomer
Parent terms: is a ubiquitin ligase complex
